Disease: familial Mediterranean fever
Species: Xenopus tropicalis
Database: Alliance of Genome Resources disease annotations
Description: An autoinflammatory disease characterized by recurrent episodes of fever and acute inflammation of the membranes lining the abdomen, joints and lungs; that has material basis in mutations in the MEFV gene, which encodes the protein pyrin.
Identifier: DOID:2987
Synonyms: benign paroxysmal peritonitis; Familial Paroxysmal Polyserositis; FAMILIAL PERIODIC FEVER; FMF; Periodic Disease; periodic diseases
Parent terms: is a autosomal genetic disease; is a Hereditary Autoinflammatory Diseases
Evidence codes: IEA electronic annotation

Associated genes (19):
- il1b (interleukin 1 beta): marker via orthology, IEA based on IL1B (Hsa)
- igf1 (insulin like growth factor 1): marker via orthology, IEA based on IGF1 (Hsa)
- mthfr (methylenetetrahydrofolate reductase (NAD(P)H)): implicated via orthology, IEA based on MTHFR (Hsa)
- il6 (interleukin 6): marker via orthology, IEA based on IL6 (Hsa)
- plg (plasminogen): marker via orthology, IEA based on LPA (Hsa)
- cat.3 (catalase, gene 3): marker via orthology, IEA based on CAT (Hsa)
- il18 (interleukin 18 gene 1): marker via orthology, IEA based on IL18 (Hsa)
- cyp3a4 (cytochrome P450 family 3 subfamily A member 4, gene 1): implicated via orthology, IEA based on CYP3A4 (Hsa)
- LOC105946938 (interleukin-1 beta-like): marker via orthology, IEA based on IL1B (Hsa)
- thbd (thrombomodulin): marker via orthology, IEA based on THBD (Hsa)
- LOC100497748 (thrombomodulin): marker via orthology, IEA based on THBD (Hsa)
- f2 (coagulation factor II, thrombin): marker via orthology, IEA based on F2 (Hsa)
- cat.2 (catalase, gene 2): marker via orthology, IEA based on CAT (Hsa)
- adipoq (adiponectin, C1Q and collagen domain containing): marker via orthology, IEA based on ADIPOQ (Hsa)
- cat (catalase, gene 1): marker via orthology, IEA based on CAT (Hsa)
- pomc (proopiomelanocortin): implicated via orthology, IEA based on POMC (Hsa)
- ace (angiotensin I converting enzyme): implicated via orthology, IEA based on ACE (Hsa)
- LOC100496716 (interleukin-18): marker via orthology, IEA based on IL18 (Hsa)
- serpine1 (serpin peptidase inhibitor, clade E (nexin, plasminogen activator inhibitor type 1), member 1): implicated via orthology, IEA based on SERPINE1 (Hsa)
